Gene set: 46,XX ovotesticular disorder of sex development ORPHA:2138
Species: Homo sapiens
Database: Enrichr library Orphanet Augmented 2021
Set type: genes associated with a disease
Resource: http://www.orphadata.org/

Genes (103):
AADAT, ADGRL2, ADRA2C, AFP, AIF1L, AJUBA, AMOTL2, BCAR1, C2orf72, CAMSAP3, CCN1, CLDN6, CNN3, COL2A1, COL4A5, COL4A6, CPE, CXADR, DAB2IP, DDAH1, DDR1, DLG5, DLK1, EFNA2, EFNB3,
EGFR, ENAH, EPB41L1, EPB41L4B, EPHA2, ERRFI1, ETV4, FAM43B, FAT1, FBN3, FGFR3, FIGN, FKBP10, FLRT3, FNDC4, FRAS1, GPC3, GPC6, GPT2, HSPA12A, IGDCC3, IGDCC4, IGF2, ISM2, KIAA1217,
LGR5, LRIG3, LRP4, MAGI1, MATN3, MDK, MEX3A, MFAP2, MMP15, NES, NGEF, NKAIN1, NR5A1, NXN, OBSL1, PARD3, PCGF2, PEG10, PFN2, PLS3, PLXNB1, PTK7, PTPN21, PTPRF, PTPRG,
PTPRU, RBFOX2, RCOR2, ROBO1, RTKN, SCARA3, SDC1, SERPINA5, SEZ6L2, SHROOM2, SMARCA1, SMO, SNX7, SOX9, SP5, SPRY4, SRY, SYT7, TEAD1, TEAD3, TMEM198, TMEM59L, TOX3, TUBB2B, TUBB3,
VWA1, YAP1, ZNRF3
